# ABalpap

Organism: Caenorhabditis elegans
Source: Alliance of Genome Resources curated wild-type expression

embryonic cell

Genes expressed here (3):
- elt-6 (Transcription factor elt-6): (Nematoda Life Stage, in situ reporter) PMID:11532911
- egl-18 (Putative transcription factor egl-18): (Nematoda Life Stage, in situ reporter) PMID:11532911
- pes-1 (Forkhead box protein pes-1): (Nematoda Life Stage, in situ reporter) PMID:8162851

Identifier: WBbt:0005949
Parent terms: is a embryonic cell
